# S-adenosyl-L-methionine transport

Organism: Drosophila melanogaster
Source: Gene Ontology annotations
Aspect: biological process
Evidence codes: ISS sequence or structural similarity

The directed movement of S-adenosylmethionine, S-(5'-adenosyl)-L-methionine, an important intermediate in one-carbon metabolism, into, out of or within a cell, or between cells, by means of some agent such as a transporter or pore.

Genes annotated directly (1):
- CG4743 (uncharacterized protein): involved in, ISS

Identifier: GO:0015805
Synonyms: S-adenosyl methionine transport; S-adenosylmethionine transport; SAM transport
Parent terms: is a sulfur compound transport
Child terms with annotated genes: S-adenosyl-L-methionine transmembrane transport (1)
